# mitochondrial inner membrane (GO:0005743)

Organism: Drosophila melanogaster
Source: FlyEnrichr library GO Cellular Component 2018
Set type: genes annotated to a Gene Ontology cellular component

Genes (74):
CG5989, SdhD, Ant2, YME1L, Hsc70-4, Cyt-c-d, Trap1, mRpL12, Ppox, Etf-QO, ttm2, Bmcp, Tim10, CG1907, MME1, Sod2, GC2, CG5569, Ttc19, Coq7, Ucp4B, CG9410, CG1824, mfrn, mRpL32,
CG9863, CG3776, Afg3l2, Ucp4C, Chchd3, ttm50, colt, Coq9, Adck1, Cyt-c-p, CG3092, CG8728, P5CS, Mpv17, Coq4, Hsp60A, Cchl, CG7772, Coq2, FeCH, UQCR-C2, Ucp4A, CG7514, SdhB, sun,
Mitofilin, CG11779, CG5265, Dhod, ttm3, Adck5, CG4743, ABCB7, ATPsynepsilonL, CG1628, Pmi, aralar1, CG30412, GC1, CG18418, Surf1, Hmt-1, CG8026, CG3803, Letm1, CG34242, sesB, Psn, CG3156
